# serine family amino acid catabolic process

Organism: Homo sapiens
Source: Harmonizome dataset GO Biological Process Annotations
Set type: biological process
Association: gene-biological process associations from curated gene annotations
Measurement: association by literature curation

The chemical reactions and pathways resulting in the breakdown of amino acids of the serine family, comprising cysteine, glycine, homoserine, selenocysteine and serine. (Gene Ontology, GO_0009071)

Genes (10):
AGXT, AMT, CDO1, DAO, GCSH, GLDC, SDS, SDSL, SHMT1, THNSL2

Link: http://amigo.geneontology.org/amigo/term/GO:0009071
